NPPB (Homo sapiens): relations recorded in curated interaction databases

NPPB interacts with APLP2 (BioGRID) [PMID 33961781]; C1GALT1 (BioGRID) [PMID 33961781]; CASK (BioGRID) [PMID 33961781]; CYSRT1 (IntAct/BioGRID) [PMID 32296183]; DPP4 (IntAct) [PMID 21314817]; EWSR1 (IntAct/BioGRID/HPRD) [PMID 16189514]; FAP (IntAct) [PMID 21314817]; FARS2 (BioGRID) [PMID 33961781]; FAT4 (BioGRID) [PMID 33961781]; GEMIN4 (IntAct/BioGRID) [PMID 32296183]; HDAC4 (BioGRID) [PMID 21464227]; ITPR3 (BioGRID) [PMID 33961781]; ITPRID2 (BioGRID) [PMID 33961781]; KRT40 (IntAct/BioGRID) [PMID 25416956]; KRTAP10-3 (BioGRID) [PMID 25416956]; KRTAP10-9 (IntAct/BioGRID) [PMID 25416956]; NDUFAF5 (BioGRID) [PMID 33961781]; NOTCH2NLA (IntAct/BioGRID) [PMID 25416956, 31515488]; NPR1 (BioGRID/HPRD) [PMID 1660465, 7901875, 15709752]; NPR2 (BioGRID) [PMID 1309330, 1660465, 1672777]; NPR3 (BioGRID/HPRD) [PMID 1309330, 1660465, 1672777, 16870210]; PMPCB (BioGRID) [PMID 33961781]; PPP1R13L (BioGRID) [PMID 33961781]; PSMA3 (IntAct/BioGRID) [PMID 25416956]; RFLNB (BioGRID) [PMID 33961781].
NPPB interacts with SERTAD3 (IntAct/BioGRID) [PMID 32296183]; TCAF2 (BioGRID) [PMID 33961781]; THNSL1 (BioGRID) [PMID 33961781].